Organism: Homo sapiens
Source: miEAA, miRTarBase mature

microRNAs (39):
hsa-miR-1262, hsa-miR-1273h-5p, hsa-miR-1292-3p, hsa-miR-138-5p, hsa-miR-149-3p, hsa-miR-191-3p, hsa-miR-25-5p, hsa-miR-30b-3p, hsa-miR-3192-5p, hsa-miR-3689a-3p, hsa-miR-3689b-3p, hsa-miR-3689c, hsa-miR-4252, hsa-miR-4327, hsa-miR-455-3p, hsa-miR-4683, hsa-miR-4701-3p, hsa-miR-4728-5p, hsa-miR-490-3p, hsa-miR-542-3p, hsa-miR-6499-3p, hsa-miR-6512-3p, hsa-miR-6516-5p, hsa-miR-661, hsa-miR-6720-5p,
hsa-miR-6736-5p, hsa-miR-6742-3p, hsa-miR-6776-5p, hsa-miR-6779-5p, hsa-miR-6780a-5p, hsa-miR-6785-5p, hsa-miR-6799-5p, hsa-miR-6849-3p, hsa-miR-6883-5p, hsa-miR-7106-5p, hsa-miR-766-3p, hsa-miR-7846-3p, hsa-miR-7851-3p, hsa-miR-93-5p

microRNA set: DMKN
